Organism: Homo sapiens
Source: Enrichr library Rummagene transcription factors
Set type: gene sets mined from supplementary tables of open-access papers
Resource: https://rummagene.com/

Genes (77):
ADGRA2 ALOX5AP ARHGAP42 ARSI ATL1 BCAT1 BST1 CBX8 CCBE1 CD274 CENPV CHAC2 CLIC3 CRABP2 DCBLD1 DEPDC7 DIRAS1 DOHH EDNRA EGR3 ENPP1 FAT3 FBXO27 FCHSD1 FGF1
FRMD5 GALNT5 GATA2 IL1B INPP4B ITGBL1 JDP2 KCNJ4 KRT33A LAYN LRP8 LRRC17 MAGOHB MARCHF4 MFSD2A MMP23B NES NFATC1 OXTR PAPPA PAQR9 PARVB PLCXD2 PLXNA2 PRSS36
PTGER4 RARRES1 RBM24 RGS5 SCN2A SEMA5A SERPINB7 SHROOM2 SLC35G1 SLC8A1 SLC9A7 SPRR1A SPTSSB SRGN STAC STIMATE TCF7 THBS2 TIMP3 TMEM200A TSPAN2 WDR62 WNT2B XDH YY2
ZBTB26 ZEB2

Gene set: PMC5918774-13287 2018 864 MOESM2 ESM.xls-sheet-hREPC AND AF MSC AND fMSC MSC
Study: PMC5918774
